microRNA set: peptide antigen binding
Species: Homo sapiens
Database: miEAA, miRPathDB GO Molecular function mature

microRNAs (5):
hsa-miR-152-3p, hsa-miR-6889-5p, hsa-miR-6854-5p, hsa-miR-148a-3p, hsa-miR-6777-5p
